Organism: Mus musculus (genes given as human orthologs)
Source: Harmonizome dataset MPO Gene-Phenotype Associations
Set type: phenotype
Association: gene-phenotype associations from phenotyping studies of knockout mice
Measurement: association by various assays depending on phenotype

Genes (7):
- ALX4 (ALX homeobox 4)
- KDM4B (lysine demethylase 4B)
- NIPBL (NIPBL cohesin loading factor)
- NSUN2 (NOP2/Sun RNA methyltransferase 2)
- SLC25A21 (solute carrier family 25 member 21)
- SMC3 (structural maintenance of chromosomes 3)
- VPS54 (VPS54 subunit of GARP complex)

Gene list: upturned snout
muzzle has a curve or tilt such that the tip points upwards (Mammalian Phenotype Ontology, MP_0006411)
Link: http://www.informatics.jax.org/searches/Phat.cgi?id=MP:0006411
